Set: GTEx AdiposeTissue 20-29 vs 40-49
Species: Homo sapiens
Database: Enrichr library GTEx Aging Signatures 2021
Set type: genes differentially expressed between older and younger samples
Resource: https://gtexportal.org/

Up-regulated or higher (250):
ABCB5, ACTA2-AS1, AKR1B15, ALX1, ANGPTL5, AP1M2, ARL13A, ARMS2, ATP6V0D2, BCO1, BPIFB4, BRINP1, CALCR, CASP12, CCL22, CCN5, CD1A, CD1C, CD1E, CD40LG, CD70, CDH1, CDH10, CDKN2A, CETP,
CFAP57, CFAP61, CGB7, CHIT1, CHRNA1, CIROZ, CLEC4OP, CLNK, CNGA3, CNNM1, CNTNAP4, COL11A1, COL19A1, COMP, CP, CPEB1-AS1, CSMD1, CXCL10, CXCL9, CYP4F60P, DAPL1, DCD, DCDC2, DLEU7, DNAJC5B,
DNASE2B, DPEP1, DPP4-DT, DUXAP8, EDA2R, EGFL6, ELAVL2, EMX2, EYA4, F2RL2, FAM133A, FAM135B, FAM138B, FAM153A, FAM177B, FAM180B, FCRL5, FGF14-IT1, FMO3, FOXO6-AS1, FRMD7, FSIP2-AS2, GABRA4, GABRP, GALNT8,
GALNTL6, GBP7, GDF15, GIRGL, GLYATL1, GPR12, GPR82, GPRIN2, HAO2, HCN1, HKDC1, HLA-DPB2, HLA-DQA1, HMGA2-AS1, HNRNPMP1, HOXA13, HOXB13, HOXC10, HOXD10, HRK, HTRA4, IFIT2, IFNLR1, ITGBL1, ITPRID1,
JCHAIN, KCNJ4, KCNJ6, KCNK2, KCNMA1-AS1, KIAA1755, KLK4, KRT36, KRT38, KRT81, KRT86, KRTAP1-5, KRTAP13-4, LDLRAD4-AS1, LHX9, LINC00327, LINC00645, LINC00885, LINC00892, LINC00922, LINC00993, LINC00996, LINC01114, LINC01124, LINC01142,
LINC01159, LINC01287, LINC01447, LINC01558, LINC01876, LINC01894, LINC02080, LINC02139, LINC02154, LINC02227, LINC02345, LINC02891, LINC02930, LMO3, LOC100131939, LOC100287148, LOC100420839, LOC100506725, LOC101929076, LOC101929130, LOC105376060, LOC107986453, LOC339260, LOC751837, LY9,
MACC1, MAS1L, MAS1LP1, MATK, MMP7, MS4A14, MS4A2, MTHFD2P1, MTND1P23, MTND4P23, MTND5P25, MUCL1, MYCN, MZB1, NALCN, NPM1P25, NPR3, NSRP1P1, NUGGC, OTOA, P2RX6, PALM3, PANTR1, PAX3, PCDHA2,
PDZPH1P, PICART1, PLA2G7, PLPP4, PNLIPRP3, POF1B, POU3F3, PPDPFL, PPFIA1P1, PPP4R4, PRKG2, PRR15L, PSG4, PTCHD4, PURPL, PYHIN1, RASL11B, RHOV, RN7SKP161, RN7SL69P, RNF128, RPL21P65, RPL7AP26, RPL7P38, RPS14P1,
RPS17P1, RSPO1, SAILR, SCGB2A2, SCIN, SCNN1G, SEC24AP1, SEMA3E, SHOX2, SIM1, SLC47A1P1, SLC6A15, SLC7A14, SMCO3, SMG1P4, SMPDL3B, SP5, SPATA12, SPOCK3, SPTSSB, SSTR5, STMN2, SULT1C2, SUPT20HL1, SYT15,
TAS2R13, TCEAL2, TEX13C, TGM5, TJP3, TM4SF19, TM4SF19-AS1, TMEM196, TMEM213, TRAPPC3L, TRAT1, TRDN, TREM2, TRIM50, TSC22D1-AS1, UBE2D3P3, VN1R85P, VWC2, WNT10A, XCL1, XCL2, XIST, XKRX, ZIC4, ZNF252P-AS1

Down-regulated or lower (250):
TNP1, LINC01381, KCNK9, ROS1, CALCA, ARSFP1, MT1H, NOC2LP1, MOGAT1, MDFI, HCAR2, SCD, CLDN2, RDH10, TEX26-AS1, KLB, CXCL2, MT1G, MARCHF10, PNLIPRP1, ZFY, GP2, ARC, PGDP1, TREML3P,
WT1, PNLIP, ANKRD20A11P, REG1A, NDRG4, FGFRL1, EIF1AY, LIF, DEFA4, SPRR3, NPPC, DEFA5, CYP4F32P, KLK2, MPO, ADAMTS4, GPR42, ECEL1, PGLYRP1, QRFP, CD300E, SOCS3-DT, RPL18AP4, FAM240C, MT1M,
CTRB1, SPEM2, GGCT, CXCL8, SLC39A14, RNF17, KRT13, MIR17HG, PTCHD3, ANKRD53, CPA2, RN7SL124P, DNAJB5-DT, VTRNA1-3, HEPACAM, CYP1A2, TRIB1, IQSEC3, DDX3Y, CTRB2, OR52N5, CH25H, SLC16A10, DMBX1, FFAR2,
GSTM1, CSF3, SERPINB2, EREG, PRM1, SLC27A2, SOCS3, RNU2-28P, FFAR3, MC5R, ADH4, OR52N1, FOSL1, CITED1, PPIF, ADAMTS9-AS1, HAS2, CXCR2, LGALS12, ADIPOQ, LDLR, C11orf91, SYCN, TTTY14, CCL20,
OR2B11, PTX3, SHISAL2B, FIBCD1, FCN2, EGR3, CPN2, DAW1, CXCL5, IL1R2, TMEM239, APOC3, DUSP4, FOXN4, LRG1, LRRN4, NR4A3, TRPM1, OTC, LPO, ACVR1C, CELA3A, ECHDC3, MT2A, GPT,
GCM1, IGF1, AMN, ALK, GYG2P1, SPINK2, TRIM55, HAS1, IL11, PRSS1, G0S2, TMEM52, ABCC11, CYP4F29P, TREH, VSTM1, HMGB4, FJX1, DYNLT4, LIPG, DGAT2, PRR18, S100A9, CXCR1, CA3,
CBARP, NWD2, TREM1, SPACA6-AS1, KLK3, UBASH3B, LOC340268, PNPLA3, HMX3, PTGS2, SLC26A3, CCL7, GH1, LOC100129844, CEACAM5, FOSB, DEFB132, MMP25, ALDH1L1, CCL2, PRSS2, IL1B, AZGP1, C20orf141, PLCXD1,
REG3A, CXCL3, PROK2, BCL2L10, GNAT1, HCAR3, LIF-AS2, CFAP74, SLC7A10, ANKRD20A8P, MCEMP1, BEST2, CAPZA3, MT1A, PIM1, KRT79, ACSL1, SLC7A5, PRM2, S100P, TUBB6, EIF4A1P4, USP9Y, VEPH1, NTSR2,
F5, HCN4, HMOX1, DNAH9, CAMP, VEGFA, LINC01612, GPAT3, LINC01586, FABP1, FASN, C11orf86, PI15, MMP19, REG1B, CHIAP2, S100A12, MT1B, ADRB3, CDH20, APOL4, TNFRSF12A, LDHD, TNFAIP6, IL6,
THBS1, TAC1, BARX1, PCK1, CYP4F35P, NAMPT, PADI4, LOC100506869, MT1JP, WT1-AS, CLPS, AKAP4, LRRC9, LUCAT1, RPS4Y1, SELE, CHIA, TTC36, ASS1P3, MRAP, SLC6A17, PRL, TREML2, S100A8, AZGP1P1
